Disease: skin cancer
Species: Mus musculus
Database: Rat Genome Database disease ontology annotations
Description: An integumentary system cancer located in the skin that is the uncontrolled growth of abnormal skin cells.
Identifier: DOID:4159
Synonyms: cancer of skin; cancer of the skin; CA - skin cancer; malignant neoplasm of skin; melanoma and non-melanoma skin cancer; skin cancers
Parent terms: is a integumentary system cancer; is a Skin Neoplasms
Child terms with annotated genes: sweat gland cancer (2); skin carcinoma (172); skin melanoma (57)
Evidence codes: IAGP association of genotype and phenotype; IMP mutant phenotype; ISO sequence orthology

Genes annotated directly (8):
- Anxa7 (annexin A7): ISO PMID:17708571
- Atr (ataxia telangiectasia and Rad3 related): ISO from ClinVar PMID:21228398
- Chuk (conserved helix-loop-helix ubiquitous kinase): IMP PMID:21755017
- Crkl (Crk like proto-oncogene, adaptor protein): ISO PMID:16391854
- Msh6 (mutS homolog 6): ISO from ClinVar PMID:26845104
- Pml (promyelocytic leukemia): severity, ISO PMID:19058256
- Snai1 (snail family zinc finger 1): IAGP from MouseDO
- Srsf6 (serine and arginine-rich splicing factor 6): ISO PMID:24440982

Further genes annotated to more specific terms (218):
Dclre1a, Xrcc5, Pdcd4, Cav1, Wbp1l, Ust, Tmem19, a, Alcam, Tgfbr1, Jmjd6, Shh, Myh9, Cdk4, Nudcd1, Lgr5, Chaf1b, Trp53, Fscn1, Fmo2, Brca2, Cd68, Idh1, Gli2, Mmp1a,
Ddr1, Knstrn, Ltbp1, Tbx1, Gtf2i, Gli1, Ptpn14, Lrrcc1, Tmem170, Tuba1a, Elk3, Sox18, Stmn1, Vash2, Ctnnb1, Slc38a12, Plag1, Crnkl1, Irs4, Tspan31, Cnr1, Spon2, Pot1a, Braf, Agt,
Ssr3, Alyref, Bap1, Palm, Snora75, Tmem217, Oca2, Rac3, Mmp1b, Lef1, Dnmt3b, Oscp1, Sox4, Rasa1, Tmem176b, Trp73, Acaa2, Nlrp1a, Pten, Pth, Setbp1, Rbp1, Lrrc56, Hif1a, Tgfb2,
Srgap1, Rpe65, Procr, Lpl, Ccnh, Ctcf, Grm5, Arhgap44, Grm1, C1qtnf1, Coa3, Rgcc, Pycr2, Fgf10, Vcan, Mc1r, Gstt1, Atp5pb, Mitf, Mmp11, Vdr, Runx1t1, Ccl2, Dhx15, Coa7,
Arid5b, mt-Th, Gjb6, Lats1, Chd3, Mre11a, Eml1, Krt5, Ift88, Mycn, Erbb2, Shox2, Clptm1l, Nnmt, Mmp2, Fbxw7, Peli2, Irx1, Birc2, Chek2, Nras, Il6, Naip2, Synj1, Rb1,
Fat1, Galnt15, Myc, Tril, Xrcc6, Igf2bp1, Slc9d1, Ptch1, Notch1, Mir21a, Tm4sf1, Slc7a2, Ccdc152, mt-Ts1, Xrcc3, Dcp1b, Tert, Whr1, Fgfr3, Dio2, Icam1, Gpx1, Notch2, Fanca, Aff4,
Tbx3, Vps37d, Slc45a2, Lman1, Tgs1, Ogg1, Litaf, Creb5, Polh, Stk11, C1qa, Ptch2, Pik3ca, Cspg4, Mmp9, Dsc2, Igf2bp2, Dusp10, Fam234a, Chchd7, Ubac2, Atf2, Smo, Cd40, Acadl,
Mpped1, Pax6, Creb1, Marchf9, Tyr, Slco2a1, Nxn, Arpc1b, Chga, Rock1, Fyn, Sobp, Basp1, Mex3a, Sufu, Lrig3, Nodal, Fnbp1l, Rab28, Krt17, Ddx5, Fancd2, Edn1, Sh3bp4, Stat3,
Scamp5, Xpa, Gstm1, Farp1, Ppp6c, Gpx8, Cdkn2a, Inpp4a, Spa17, Ctla4, Pnma1, Marcksl1, Adam23, Jun, Bnc2, Abi3bp, Mgat5, Hhip
